GO term: positive regulation of toll-like receptor 3 signaling pathway
Species: Xenopus tropicalis
Database: Gene Ontology annotations
Description: Any process that activates or increases the frequency, rate, or extent of toll-like receptor 3 signaling pathway.
Identifier: GO:0034141
Synonyms: positive regulation of TLR3 signaling pathway; positive regulation of toll-like receptor 3 signalling pathway
Parent terms: is a regulation of toll-like receptor 3 signaling pathway; is a positive regulation of pattern recognition receptor signaling pathway; is a positive regulation of intracellular signal transduction
Regulates: positively regulates toll-like receptor 3 signaling pathway
Aspect: biological process
Evidence codes: IBA biological aspect of ancestor

Genes annotated directly (1):
- wdfy1 (WD repeat and FYVE domain containing 1): involved in, IBA
